Organism: Homo sapiens
Source: miEAA, NPInter precursor

microRNAs (3):
hsa-mir-122, hsa-mir-181d, hsa-mir-206

microRNA set: NDUFAF6
